Disease: syndromic X-linked intellectual developmental disorder Bain type
Species: Rattus norvegicus
Database: Rat Genome Database disease ontology annotations
Description: A syndromic X-linked syndromic intellectual disability characterized by delayed psychomotor development, impaired intellectual development with behavioral abnormalities, and musculoskeletal and growth abnormalities that has material basis in heterozygous mutation in the HNRNPH2 gene on chromosome Xq22.1.
Identifier: DOID:0070538
Synonyms: Bain type of X-linked syndromic mental retardation; HNRNPH2-related neurodevelopmental disorder; HNRNPH2-RNDD; INTELLECTUAL DISABILITY, X-LINKED, SYNDROMIC, BAIN TYPE; Mental Retardation, X-linked, Syndrome, Bain Type; MRXSB
Parent terms: is a syndromic X-linked intellectual disability
Evidence codes: ISO sequence orthology; ISS sequence or structural similarity

Genes annotated directly (1):
- Hnrnph2 (heterogeneous nuclear ribonucleoprotein H2): ISO from OMIM; ISS from MouseDO
